# ETV2 (ETS variant transcription factor 2)

Organism: Homo sapiens
Source: ChEA3 tissue library, liver
Content: genes co-expressed with the factor in samples of this tissue

Co-expressed genes (300):
PEX39, COX6A1, NDUFA13, POLR2I, NDUFA2, LSM6, NAA38, UQCRQ, TIMM8B, CHCHD5, COPS9, MRPL57, MRPL55, COX6A2, NDUFS6, USE1, NDUFA7, NDUFB2, RPP21, DDT, PTRHD1, SLIRP, NDUFA11, COMMD1, COX14,
RP11-347C12.12, ELOB, ZMAT5, ROMO1, POLR2F, C12orf57, POLR2L, FMC1, COX5B, RNF181, RP11-231P20.2, MICOS13, UQCR11, MRPL53, MRPL41, ATP5PF, APOA2, NDUFB7, COX17, SF3B5, ATP5ME, SEC61B, BLOC1S1, UQCC3, RPP25L,
MRPS11, NDUFB10, NDUFAB1, C1orf53, UQCC5, NDUFB1, RPA3, MTLN, PTRH1, NDUFB8, MRPL20, FAU, NDUFC1, NDUFA3, COA3, NDUFAF8, SNRNP25, CCL23, ANKRD39, AURKAIP1, PMS2P2, REX1BD, MRPL27, HINT2, PET100,
ELOC, HDDC3, RPS29, COMMD6, SEM1, NDUFS8, SCAND1, POP4, CCDC167, C11orf98, LSM7, UQCR10, VAMP5, TRAPPC6A, UQCC2, BOLA1, POLR2J, SURF2, FAM174C, LSM10, NDUFB3, SHD, ANAPC15, CDC26, NDUFA6,
ZNF341, EIF4EBP3, NDUFA12, XAGE3, ABHD14A, CISD3, FDX2, ATP5MC1, SNRPG, WBP1, C1orf56, PAM16, SAYSD1, UXT, COMMD5, ALKBH7, DBI, NDUFS5, KLHDC9, MRPL34, TRAPPC5, EXOSC4, ANAPC11, ATP5MK, TUSC2,
MED19, C16orf95, NTHL1, GPX4, NOP10, NDUFAF2, MRPS33, ATP5MF, MRPL54, DNPH1, SERF2, SELENOH, TSTD1, UBL5, NUDT8, CYB5D2, ANKRD35, NFU1, SDHAF1, ACOT8, KRTCAP2, MRPS24, ATP5F1D, MRPS28, ZNRD2,
LAGE3, BAD, GPANK1, RPL26L1, RP11-178C3.1, FIS1, CUTA, MRPL51, ANTKMT, TIMM13, C19orf53, RBM14-RBM4, PRAP1, PRSS36, THAP7, NDUFB4, MRPS34, DPY30, NUPR1, LAMTOR4, NOSIP, DCTN3, EEF1AKMT1, ATP5IF1, MRPL22,
PSMG4, B9D1, MRPS18A, ATP5MG, PEX16, MRPL2, POP5, WDR83OS, PDCD5, MRPL40, RAMAC, SNRPF, GCHFR, CLDND2, FKBP2, JOSD2, SPMIP6, MOSPD3, CDK5, CIAO2B, NDUFC2-KCTD14, METTL26, KBTBD3, C11orf52, MRPL52,
ASS1P2, MALSU1, RPS19BP1, MRPL21, AQP7P5, TIMM8A, DPM3, CLPP, LSM3, YBEY, HSD17B10, EMC6, NDUFA1, KXD1, HSPE1, CISD1, PIN4, ISCA2, IFT25, LAMTOR2, COX6C, TIMM10, H2AJ, GADD45GIP1, ATP5MJ,
IMMP1L, PSMB3, SWI5, PLCXD2, NCBP2AS2, RANBP1, UQCC6, RNASEH2C, CYB561D2, SMDT1, HSPB9, COA6, PFDN2, SDF2L1, BID, CHMP2A, POMP, VKORC1, COA4, TMEM223, NMRAL1, MRPL11, MRPS18C, UQCC4, MRPS14,
MRPL33, RABIF, STRA13, TOMM7, CTC-487M23.8, ZNHIT1, GTF2H5, DEMA1, MPG, CNBD2, YIF1A, ZNF771, PIN1, MZT2B, TSLIG1, RNASEH1, RP11-540D14.8, PRADC1, AC024592.12, COXFA4, TIMM50, CFAP68, IFI27L1, DBP, NDUFB11,
MRPL14, PYM1, APOC4, ZFPL1, BACC1, MRPL12, SIVA1, IGFLR1, OCIAD2, PCGF1, CNPY2, MSRB2, YIF1B, TXN, CINP, RARRES2, POLR3GL, OR51P1P, NDUFA8, MED31, MRPL58, APOC4-APOC2, ELP6, AIMP2, SSNA1
